# export from the mitochondrion

Organism: Mus musculus
Source: Gene Ontology annotations
Aspect: biological process
Evidence codes: IEA electronic annotation; ISO sequence orthology; ISS sequence or structural similarity

The directed movement of substances from the mitochondrion to the cytosol.

Genes annotated directly (1):
- Abcb10 (ATP-binding cassette, sub-family B member 10): involved in, ISS; IEA; ISO

Identifier: GO:0170037
Parent terms: is a mitochondrial transmembrane transport
